Organism: Saccharomyces cerevisiae S288C
Source: Saccharomyces Genome Database phenotype annotations

Genes whose perturbation gives this phenotype (1):
- ALD4 (aldehyde dehydrogenase (NADP(+)) ALD4): null, classical genetics PMID:11589696

Phenotype: utilization of carbon source: normal (ethanol)
Parent terms: is a utilization of carbon source: normal
